# NONHSAG005501

Organism: Homo sapiens
Source: miEAA, NPInter mature

microRNAs (4):
hsa-miR-374a-3p, hsa-miR-374b-3p, hsa-miR-409-5p, hsa-miR-410-3p
